Organism: Homo sapiens
Source: ChEA3, GTEx co-expression library
Content: the 300 genes whose expression follows the factor's most closely across GTEx samples

Co-expressed genes (300):
HOXC9, HOXC-AS1, SHOX2, TBX15, LINC02202, HOXC-AS2, PRRX1, HOXC10, LAMC1-AS1, EBF3, EBF1, HOXC6, HOXC4, HOXC5, GEMIN5, EPS8, ROCK2, HOXC-AS3, SLC66A1LP, GALNT15, EN1, ARID5B, UVRAG, AGTR1, UBA2,
TNMD, PPP1R1A, GHR, GBE1, NRIP1, MAP7D3, LVRN, HTR1F, HOXC11, GFRAL, FAM87B, INHBB, SLC7A6, STAG1, HOXC8, PRXL2C, HOXC12, IQCH-AS1, HOXA7, GSC, WNT11, MSX1, LINC02237, SCN4A, EEA1,
ABCC9, VKORC1L1, SETD7, ADAMTS5, ABRAXAS1, CEP68, BMP6, GPD1, EGFLAM, INPP4B, AFAP1L1, FAM124B, ADGRL4, MOCS1, LINC00989, SYNE3, PPP3CC, C19orf12, MID2, SRFBP1, ZBTB16, MEOX1, BRF2, KLHL20, CD300LG,
PPARG, PIK3CA, COPZ2, PCGF6, EEPD1, CPM, LINC02185, NSMCE2, HOTAIR, AVPR2, MNAT1, WDR70, MBNL1, RRN3, PRPF18, ANGPTL2, NMT2, SEMA3G, PLIN4, TANGO6, PFKFB3, PALMD, FOXN3, FST, PSMA7,
FAM241A, DDX19A, CDC5L, PPP6C, ANAPC10, CIDEC, ALKBH8, LIMS1, ACACB, HMGN3-AS1, PLIN1, ANGPTL5, CDYL, SIX1, HOXA10, RASA4, PNPLA2, JAK1, SNX9, FZD4, ADRA2A, OPN4, RRP15, NAA50, FBXL3,
CLMAT3, PUS7, NAF1, SPAAR, TTC33, AFG2A, GARRE1, PDGFRB, LIPE, POLR3GL, TRARG1, TAF5L, TMEM135, SH3GLB1, ZNF366, FOXO1, USP39, AP4E1, ZCCHC4, CHSY3, SNORA31B, RAMP2-AS1, SETMAR, ATF1, ENY2,
SIK2, MCPH1, FHL1, TSNAX, EGLN1, ZNF383, SEC24B, LINC00028, FOXO3, CRIM1, CCN5, PAIP1, SASH1, OPTN, RSRC1, LINC01142, CD248, PSMD8, SMAD1, SDE2, SMYD4, ANGPT4, C15orf61, TAF3, ANXA7,
CUTC, GJA4, HIPK3, TRIM52-AS1, TIMP4, PFKFB1, PSMC1, TIMM23B, CUL4A, MEF2D, LATS2, HOXA10-AS, LINC01352, MMRN2, ALKBH3, TNNT1, MED14OS, ABRAXAS2, RASA4B, ADH1B, LAMC1, UGP2, EIF2B3, TMEM38B, HLX-AS1,
BCAR3, PLEKHF1, RRAGC, HSPB6, APOLD1, SVEP1, PRKAR2A, MEOX2, ACKR3, COPS2, AIMP2, SLC19A3, SLIT3, TMEM11, EIF3C, NR3C1, NHEJ1, FEZ2, RWDD2B, TBC1D15, WHAMM, TATDN1, CD36, ADAMTS12, STBD1,
DSE, KDM7A, UBE3C, AIFM2, STS, RNFT1-DT, CDKAL1, ZBTB8A, NCK1, RAD23A, NFU1, ZXDA, PRKAA1, LINC01956, LIPE-AS1, MKLN1, UTP11, LMCD1, USP13, COPS8, WARS2, CEBPZ, ECPAS, TACR1, APOL3,
SLC25A32, ANO6, COMP, BOD1, PLAA, ACVR1, UACA, CDC73, AQP7, SRPX2, TRIM32, CILP, DIAPH2, WBP4, TSTD3P, USP24, TRAPPC2B, PRKRA, SIM1, CACNG1, ARRDC2, ADPRM, HYCC1, LNPK, MUSTN1,
OGFOD1, HEBP2, KRR1, FOXJ3, CFD, LBX1, ITIH5, FHL3, TANK, HMGN1, IMMP2L, BFAR, UBXN2A, CAPN10, NTAN1, GPR146, NIPSNAP3B, SWAP70, STAT5A, TEX41, LINC01239, ART1, ALKBH1, TAF12-DT, JSRP1

Transcription factor: SHOX (SHOX homeobox)
